Organism: Homo sapiens
Source: Gene Ontology annotations
Aspect: biological process
Evidence codes: IEA electronic annotation; ISS sequence or structural similarity; TAS traceable author statement

Genes annotated directly (4):
- MYOCD (myocardin): involved in, IEA
- LRP1 (LDL receptor related protein 1): involved in, ISS
- PTPN12 (protein tyrosine phosphatase non-receptor type 12): involved in, TAS
- PTPN2 (protein tyrosine phosphatase non-receptor type 2): involved in, ISS

GO term: negative regulation of platelet-derived growth factor receptor-beta signaling pathway
Any process that stops, prevents or reduces the frequency, rate or extent of platelet-derived growth factor receptor-beta signaling pathway.
Identifier: GO:2000587
Synonyms: negative regulation of betaPDGF receptor signaling pathway; negative regulation of PDGF receptor-beta signaling pathway; negative regulation of PDGFR-beta signaling pathway; negative regulation of platelet-derived growth factor receptor-beta signalling pathway
Parent terms: is a negative regulation of platelet-derived growth factor receptor signaling pathway; is a regulation of platelet-derived growth factor receptor-beta signaling pathway
Regulates: negatively regulates platelet-derived growth factor receptor-beta signaling pathway
